# HSC82

Organism: Saccharomyces cerevisiae
Source: Enrichr library PPI Hub Proteins
Set type: proteins that physically interact with the named protein or belong to its complex
Resource: http://amp.pharm.mssm.edu/X2K

Genes (476):
MGT1, NFI1, GET3, HHT1, FBA1, SYT1, RAD51, CWC22, LTP1, KAR5, DOT1, POL2, NAB2, EFB1, FPS1, KAP95, RPB9, SAW1, SSD1, CPS1, HTL1, STB2, FMT1, TRZ1, TEF4,
THO2, ADP1, PIL1, IZH4, SEC23, SPT5, PDR15, YET1, ENO1, TRP3, GDH2, PTC5, ASR1, GCN1, CDC19, RPT2, TMA64, SSK2, INO80, ECM29, APJ1, PPG1, MET12, CMK1, LCB5,
GFA1, SCP1, GID8, GET2, CPR7, DAL81, MSC3, POR1, RPS0B, SPT21, MEF1, VAN1, MNT2, NOC3, FMP41, SIR4, HTB1, TOM20, SYS1, TRM12, LSM5, CDC24, GUS1, UBP10, LYS14,
BMH2, TRS120, MAM3, LCB4, APC9, GAR1, MTG2, UTP13, URB1, IML1, STI1, NPL3, TSC11, RGM1, LYS4, ESF2, VRG4, TCB1, MET6, VID30, AIM45, PPT1, IMD4, HAT1, TAH1,
ASK10, RCO1, GCD7, AVL9, IRA2, RAD52, FUN12, YPK1, MRPL50, PRP38, ALD3, GLO2, UBC11, MET5, ACS2, FRA1, FIP1, PSY2, PAB1, TRM3, ILV2, RPL22A, CPR6, EFG1, ATP19,
AAP1, BLM10, MED7, ERG1, POM152, CRM1, PSF2, UTP10, IRC22, SAM1, FAR7, LYS2, IES1, PRM8, URA3, GET4, GAT4, SCH9, MTR4, ROT2, MRPS5, SEC28, SEC16, HSM3, SLX8,
AGP1, SLN1, RPG1, PDS5, FIR1, ENP1, RPB3, LYS20, RPC34, PDR11, ECM2, RPL40A, DNA2, CAT2, SHO1, YAT1, MSH2, RIX7, MES1, GPM1, VPS8, HXK1, BUD27, ASH1, ACC1,
FRE2, CPR1, KEL3, UTP9, SAC1, CDC34, DEF1, NOC2, STB3, COA3, YSP3, EPS1, MIR1, RPA34, ASP1, RRP5, ARX1, SPC19, PIN4, VIP1, RVS167, SHC1, RPP2B, SEC2, ADH3,
PMR1, UTP22, GND1, SMC3, UTP8, SET6, HCH1, POL5, CFT1, BUD22, ADE4, BUD3, SVF1, SAP185, BUD6, APA1, HPA2, HTA1, AHA1, SSZ1, HSP31, DPH1, VOA1, YEF3, PIH1,
SGF73, YDJ1, YCT1, YPT6, RCK1, ULP1, RRP46, HPR1, ILS1, SGT2, RVB1, GAS5, ECM18, PNT1, TPI1, AEP2, SRP40, YTA7, FUN19, ICE2, SNU66, MDM20, SRP1, PEP8, MCD4,
RVB2, DBP6, THS1, MAC1, LSB5, DOP1, ERB1, PGI1, SSB1, VAC14, RET2, HOM6, MSB3, VMA4, UTP4, HNT1, RPB5, MCK1, PCD1, RAD33, HCR1, HTB2, MBP1, MET22, NUP2,
BEM4, CBR1, NUP133, PPH21, WHI2, EAF3, UFD4, APL2, SEM1, HSP104, GTO3, PPR1, TTI1, PIS1, ILV1, SCC4, ECM16, FAR11, PRP9, ATP3, KAE1, SRB5, REB1, EAF5, EFT1,
NUG1, NRD1, CDC73, CAR1, GWT1, RAD9, SPT4, PRP40, SWD3, SSK1, CUE4, POL3, TOM1, RTT103, PTH2, BTS1, EXO1, MIH1, MDJ1, LSP1, RRP45, VMA1, TPM1, SSA1, CAF40,
FHL1, SEC31, APL4, PSP1, PBP4, TOS3, SWR1, PDR12, PRP11, LAP2, MRP4, ARO1, PRS3, APE1, RSC1, GDB1, SAM2, DSS1, SEY1, SCP160, HOM2, ENT1, HRD1, GAL1, RLI1,
RPL15B, ROT1, NOP53, MYO3, CMD1, VAS1, CKS1, SSE1, MCM22, NGR1, LSB3, YIP5, CDC37, LIN1, SWC5, ATP2, NTH1, ALA1, CFT2, BET3, MYO4, MSH6, HMG2, PBA1, ENO2,
ARL3, UTP5, SUP35, ADE6, RSC4, SBP1, DDR48, HSP42, HSP82, ADH1, NOP7, BAT2, TOF1, TMA46, UBA1, YPK2, NSE4, SUA7, GSF2, CNS1, DIG2, TFC6, YIP3, DLD1, RMD8,
TDH3, SSA2, RFA1, SMY1, ETR1, PAT1, SPT16, ORC6, NDI1, SIR3, MRP1, JHD2, TOF2, SIP4, BRL1, SKI7, ADH2, YRB2, FPR3, CHZ1, RAP1, NOP14, BRE1, NOG2, HCA4,
FUN14, TEF1, HTA2, PGK1, TIF4631, KGD2, LEU1, SPT15, WTM2, HTZ1, DOA1, RER2, MIS1, SPO12, UBP2, GAT1, GRX5, MDS3, NOB1, ESF1, UFD2, SHE9, PMS1, YLF2, TAF6,
RNR1, MRS4, PAK1, COG6, PCT1, ECM1, RKM3, DSN1, RFA2, CAP2, PRT1, TIF1, ORC1, UBP1, ALG12, ATS1, EMC5, SGT1, VPS9, RAD1, STE20, DPH2, NMD5, BEM2, BRE5,
NUS1
